Organism: Mus musculus
Source: UniBind robust binding sites (part 3 of 4)
Method: ChIP-seq peaks with a well-placed motif match, within 1000 bases of a transcription start site; from most of the collection's experiments

Genes with a site, most supported first, continued:
Amt, Ulk4, ENSMUSG00000110863, Sacm1l, Ppp2r3d, ENSMUSG00000083288, Kdm6a, Gm7851, Magea10, Nalf2, Ftx, Zfp711, Zmat1, Bhlhb9, ENSMUSG00000086695, Kdm5d, Xkr4, Gm19026, Tram1, Rpl7, Dst, Bend6, Slc39a10, Platr12, Ctdsp1,
Cnot9, Usp37, Cyp27a1, Agfg1, ENSMUSG00000093782, Dner, Mir5126, Itm2c, Platr5, Agap1, Scly, Erfe, Twist2, Rnpepl1, 5033417F24Rik, D2hgdh, Ubxn4, Lrrn2, Camsap2, 2310009B15Rik, Tor3a, ENSMUSG00000087632, Mpzl1, Pogk, Nuf2,
A330023F24Rik, Ipcef1, Gm17230, Gm48093, Rfpl4b, ENSMUSG00000094955, Rtkn2, 1700113B09Rik, C730027H18Rik, Aire, Shc2, Gm47163, Pwwp3a, Sf3a2, Plekhj1, Thop1, Gm4799, Gm20758, Gm8942, B4galnt1, Prim1, Spred2, ENSMUSG00000083761, ENSMUSG00000083655, Lsm11,
Sox30, Phykpl, 9530068E07Rik, Sowaha, ENSMUSG00000054450, Rps13-ps5, ENSMUSG00000086677, Nlgn2, Tlcd3a, Bhlha9, Crlf3, Lig3, Gm11423, AA465934, ENSMUSG00000088136, Gm11539, ENSMUSG00000075589, Copz2, Mir152, Pnmt, Rara, Rpl27, Ubtf, Rprml, Gm11670,
Nt5c, Jpt1, Unc13d, Galr2, Qrich2, Gm11739, ENSMUSG00000085548, Bahcc1, Zfp996, Gm48525, ENSMUSG00000069755, 3110053B16Rik, Tspan13, Prkd1, Sos2, ENSMUSG00000113572, 4930447C04Rik, Zfp36l1, Vrtn, Gpatch2l, Ism2, Evl, Gm16596, Ighj4, Esyt2,
Gm48079, Gm9742, ENSMUSG00000065158, Tbce, Ggps1, Ssr1, Nedd9, Gm26877, Gfod1, Nup153, Sema4d, Qng1, Tut7, ENSMUSG00000114354, Ptch1, Gm7695, Rhobtb3, Rfesd, Slf1, 2210408I21Rik, Slc38a9, Nnt, ENSMUSG00000116207, Gm47794, Ap3m1,
Ercc6, Gm17110, Naa30, Ttc5, Gm49256, ENSMUSG00000114642, Kif13b, Clu, Tpt1, Gm4285, Dgkh, Kbtbd7, Wbp4, ENSMUSG00000114980, 9330188P03Rik, Trim52, Zic5, Pcca, Fbxo4, Tspyl5, Gm41290, Stk3, ENSMUSG00000116498, Gpr20, Dmc1,
Grap2, Mrtfa, Sult4a1, ENSMUSG00000116072, Prpf40b, Bfar, Pphln1-ps1, Dnm1l, Cdc45, Ufd1, A930003A15Rik, ENSMUSG00000099233, Gm49598, Ap2m1, Clcn2, Gm6630, Umps, Gm15829, ENSMUSG00000084602, Atp6v1a, Cblb, Crybg3, Jam2, 1600002D24Rik, Hmgn1,
Ldhal6b, Zfp160, Syngap1, Rps10, ENSMUSG00000087387, Gm49804, Taf11, Gm49801, Tcp11, Mapk14, Gm50051, Gm50050, Pbx2, Ddah2, Ddr1, Treml6, Unc5cl, Rfx2, Man2a1, Rab31, Ankrd12, Tmem200c, Gm38593, ENSMUSG00000117187, Epas1,
Cul2, Fzd8, Ccny, Sap130, Fam53c, Gm37446, Pcdhga2, Nedd4l, Slc66a2, ENSMUSG00000117739, Aldh3b1, Actn3, Zdhhc24, Taf6l, Lrrn4cl, Gm6501, ENSMUSG00000090147, Smarca2, Gm9895, Marveld1, Cwf19l1, Scd2, Lzts2, Cacul1, ENSMUSG00000092655,
Nmt2, Gm13261, Rbm17, Mrpl41, Bmyc, Agpat2, Olfm1, Prrc2b, ENSMUSG00000094382, Zbtb43, Kif5c, Cdca7, Gm13661, Fsip2, ENSMUSG00000089732, ENSMUSG00000080873, Prdm11, Tspan18, Gm13889, Gm10800, Tmem62, ENSMUSG00000105465, ENSMUSG00000085485, Pak5, Tasp1,
Dnmt3b, ENSMUSG00000081013, Edem2, Top1, ENSMUSG00000088226, Ube2c, ENSMUSG00000086453, Pltp, Ddx27, Gm22704, Osbpl2, Tcea2, Zfp704, Gm5843, Cyp7b1, Gm6141, ENSMUSG00000098254, Bbs7, Gm5846, Gm8177, Nmd3, Polr3gl, Bcl9, Trim45, Hipk1,
Fnbp1l, Adh5, Rps20, Gm24016, Gm11809, Decr1, Gm22888, Tomm5, Alg2, Sec61b, Dnajc25, Wdr31, Junos, Dock7, Zyg11b, Cdkn2c, Stil, Tal1, Cyp4b1-ps2, Akr1a1, Ptch2, ENSMUSG00000070834, Bmp8b, Rhbdl2, Gm40244,
Trim62, Snora44, Med18, Micos10, Pax7, Zfp984, Gm20707, Nppb, Park7, Gm13096, Ost4, Fndc4, Tmem129, Tacc3, Tada2b, Cfap184, Man2b2, ENSMUSG00000088707, Crmp1, Tmem33, Gm40314, Bend4, ENSMUSG00000097840, ENSMUSG00000106832, Enoph1,
Gm42916, 1700028K03Rik, Glmn, Rpap2, 2210016L21Rik, 4933424N20Rik, Srrm4os, Suds3, ENSMUSG00000086047, Gm15727, Orai1, ENSMUSG00000106555, ENSMUSG00000080836, Adap1, Snx8, Gna12, Ahcyl2, Tbxas1, Hipk2, Hoxa3, Mturn, Gm28402, Crhr2, Loxl3, Dok1,
Paip2b, Gm5312, Mgll, ENSMUSG00000097730, Gpr27, Brpf1, Gm43935, Emc3, Fancd2, Efcab12, Gm10224, Tapbpl, Foxm1, Gm6728, Pde3a, ENSMUSG00000100707, Recql, Golt1b, Cmas, Gng8, Rsph6a, Ppm1n, Rtn2, Coq8b, Gm26810,
Haus5, Gm21982, Gm28615, ENSMUSG00000086631, Kcna7, Zdhhc13, Gabrg3, Gm9962, Gm39027, Platr32, Gab2, Folr1, Snora3, Xylt1, Gm45153, Abca15, Gga2, Bola2, Kif22, Hras, Lrrc56, Ap2a2, ENSMUSG00000099240, Ccnd1, Ing1,
Arhgef7, Atp11a, Mcph1, ENSMUSG00000083218, ENSMUSG00000098476, Lonrf1, Frg1, Ing2, Sh3rf1, Npy1r, Bst2, Tecr, Dand5, Chd9, Sap18b, Vat1l, Dnaaf1, Hsdl1, Gm37497, Ankrd11, 2810013P06Rik, Chmp1a, Spata33, Trim67, Gm10717,
Birc3, Fbxl12, Carm1, Rp9, Aplp2, ENSMUSG00000066771, 4933422A05Rik, Ccdc15, Kmt2a, ENSMUSG00000110773, Scn2b, Plet1, Pih1d2, Nkapd1, Pou2af1, Chrna5, ENSMUSG00000074280, ENSMUSG00000111380, ENSMUSG00000111414, ENSMUSG00000087239, ENSMUSG00000111147, Aagab, Iqch, Ccpg1, Pierce2,
Gnb5, ENSMUSG00000111348, Myo6, Syncrip, Ctsh, Msl2, Gm29154, Dalrd3, Shisa5, Mir128-2, Clasp2, Limd1, Syp, Psmb6-ps, Bcor, Ids, Zmym3, Tsix, Diaph2, Armcx5, Platr21, Rbbp7, Uba1y, Cops5, Cspp1,
Mir5103, ENSMUSG00000102336, Neurl3, Unc50, Coa5, Map4k4, Stk17b, Hspd1, Hspe1, Pard3b, Fastkd2, Mdh1b, Ccnyl1, 2810408I11Rik, Idh1, Acadl, ENSMUSG00000080539, Abcb6, Gm28294, Cab39, Phlpp1, Pfkfb2, Gm29427, Klhdc8a, Mgat4f,
ENSMUSG00000080878, Rgl1, Gm25336, Ccdc181, Gm37732, ENSMUSG00000088246, Gm10522, Klhdc9, Arhgap30, Ly9, Gm37950, Gm37145, Catspere2, Tfb2m, Cnst, Gm37070, Parp1, Enah, Capn2, Gm38155, Slc30a1, 1700034H15Rik, G0s2, Gm37027, Pcmt1,
Samd5, C330004P14Rik, Heca, Sgk1, Raet1e, H60b, ENSMUSG00000112371, Clvs2, Gm15939, Gm16210, Slc60a2b, ENSMUSG00000097890, Slc16a10, Foxo3, Cd24a, Gm6627, ENSMUSG00000112791, Smpdl3a, Sh3rf3, Eif4ebp2, Rufy2, ENSMUSG00000048185, Zfp365, ENSMUSG00000053830, Pcbp3,
ENSMUSG00000112612, Pfkl, ENSMUSG00000112652, Fgf22, Mbd3, Tektip1, Gm4924, Rtcb, Ikbip, Apaf1, Gm17745, Gm47725, Atp2b1, ENSMUSG00000090665, Lin7a, Slc16a7, ENSMUSG00000083838, Ascc2, Ccdc201, Fignl1, ENSMUSG00000085035, Snrnp25, Rpsa-ps4, Gm12137, Sec24a,
Sar1b, Sap30l, 2010001A14Rik, Gm12258, Pigl, Trpv2, Pmp22, Usp43, ENSMUSG00000055134, Tmem88, Dvl2, Rabep1, Trpv3, Cluh, Hic1, Serpinf1, Gm12336, Pitpna, ENSMUSG00000024205, Supt6, Sdf2, Pex12, Hnf1b, Ppm1d, B4galnt2,
Gm22059, Thra, Odad4, Map3k14, ENSMUSG00000106014, Cyb561, Gm9910, Mtnap1, Vcf1, Rpl38, Myo15b, Rnf213, Nploc4, ENSMUSG00000113275, Hdac9, Baz1a, Gm20403, Aldoart2, Mbip, Fancm, Gm47870, Gpr135, Churc1, Dcaf5, Gstz1,
Pomt2, Gm6190, Syne3, Hsp90aa1, Cdc42bpb, Tmem179, Pacs2, Ncapg2, D430020J02Rik, Mtr, Sfrp4, ENSMUSG00000050243, AK157302, Carmil1, Cdyl, Card19, Higd2a, Nop16, Cltb, Kif27, Ctsl, Gm7712, Gm40983, Ube2ql1, Gm34585,
Fam151b, Homer1, Aggf1, Pde4d, Hcn1, Gm26349, Ncoa4, Gm30214, Lrp10, Cmtm5, Mdp1, Dhrs1, Nop9, Rcbtb1, Dleu7, Ephx2, Dmtn, Esd, Cog3, Kbtbd6, Gm49051, Bora, Mzt1, Stk24, Gm33299,
Gm49106, Gm49107, Cct5, Atpsckmt, BC048602, Cox6c, Pabpc1, Slc25a32, Dcaf13, ENSMUSG00000115069, Sybu, Aard, Med30, Gm7908, Exosc4, Gm3787, Cbx6, Npcd, Xrcc6, Desi1, Yaf2, Tmem106c, Tuba1b, Fam186a, Gm21917,
Smagp, Itgb7, Adcy9, Marf1, Mir484, Gm49511, Arvcf, Heg1, ENSMUSG00000086324, Wdr5b, ENSMUSG00000097576, Adprh, Nectin3, ENSMUSG00000093149, ENSMUSG00000116811, Chmp2b, Synj1, Olig1, Cbr1, Pigp, Ttc3, ENSMUSG00000023795, ENSMUSG00000101133, Qki, Sod2,
Lnpep, Zscan10, Traf7, Snord60, Rab26os, Pkd1, Ube2i, ENSMUSG00000118107, Kifc5b, Gm50225, Rgl2, Fkbpl, Gm20461, Psors1c2, Ier3, Ppp1r18, Pex39, Gm9300, ENSMUSG00000097282, Gm41609, Spast, Ttc27, Ltbp1, Hnrnpll, Gm50042,
Gm19696, Pigf, Cript, ENSMUSG00000117414, Cabyr, Rnf125, Stard4, ENSMUSG00000118358, Taf7, Spry4, ENSMUSG00000118257, Lars1, Pggt1b, Malt1, Cep192, 4930549G23Rik, Smad2, Ptgr3, ENSMUSG00000089744, Lrfn4, Tm7sf2, Zfta, Atl3, Plaat3, ENSMUSG00000118280,
Or10q12, Cep78, C130060C02Rik, Trpm3, ENSMUSG00000051255, Lipo3, Hhex, Gm38345, Aldh18a1, Gm27042, Lcor, Sfxn3, Sufu, Gpam, ENSMUSG00000118099, Ccdc172, Dclre1c, Upf2, Cacnb2, ENSMUSG00000075525, 4930426L09Rik, Pip4k2a, Notch1, Cfap77, Coq4,
Trub2, Pkn3, Golga2, Swi5, Slc25a25, Ggta1, ENSMUSG00000085201, Kcnj3, Scn2a, Ssb, Sp3, Nckap1, Slc43a1, Gm13744, Mdk, ENSMUSG00000087018, ENSMUSG00000076234, Gm13875, Cd59a, Platr14, ENSMUSG00000082066, Emc4, Rhov, Zfp106, B2m,
Dtwd1, Fam227b, Adra2b, Cpxm1, Pcna, ENSMUSG00000087377, Acss1, E130215H24Rik, Pygb, Sdcbp2, H13, Mapre1, Ggt7, Plcg1, Mocs3, Dpm1, ENSMUSG00000093752, Gm14262, Nfatc2, Zfp217, ENSMUSG00000081344, ENSMUSG00000082766, Gm37640, Gm10728, 6430573P05Rik,
Fcrl1, Ubqln4, Lamtor2, ENSMUSG00000086718, Cks1b, Shc1, Dennd4b, Tdrkh, ENSMUSG00000097515, Gm42463, Lysmd1, Scnm1, H3c15, H3c13, Pex11b, Gm42957, Phgdh, Bcas2, Kcnd3, Kcnd3os, Gstm1, Gm43438, Gm17225, ENSMUSG00000105233, Gar1,
Col25a1, Gm42872, Adgrl2, Gm43573, Gipc2, ENSMUSG00000097293, Erich3, Negr1, ENSMUSG00000085084, Depdc1a, Chd7, Gem, Ripk2, Parail, Wwp1, Pou3f2, Gm12510, Gm26657, ENSMUSG00000046341, Zdhhc21, Rraga, Pgm1, Plpp3, Rnf11, Ccdc17,
C530005A16Rik, Gm12844, Klf17, Gm12915, Gm12933, Slc30a2, Tex46, Gm12986, Gm22180, Cdc42, Aldh4a1, Crocc, Efhd2, Gm29367, Pramel1, Pramel12, Fbxo44, Cort, Gm23405, Camta1, Chd5, ENSMUSG00000097871, Fndc10, Krit1, Ankib1,
Tmem243, Gnai1, Magi2, ENSMUSG00000086769, Cnpy1, Dnajb6, ENSMUSG00000053121, ENSMUSG00000092275, H2af-ps1, Tbc1d1, ENSMUSG00000106768, Nmu, Gm43056, Utp3, Ankrd17, ENSMUSG00000048334, Gm9850, Gltp, Ankrd13a, 4930515G01Rik, Mlec, Msi1, Gm43231, Pebp1, BC051077,
Mapkapk5, Adam1a, Gm42878, Acad12, Atxn2, Gm15751, Asl, Tmem248, Gm6598, Sbds, Tyw1, Cldn4, Abhd11, ENSMUSG00000106913, Pom121, ENSMUSG00000106476, Agfg2, Gm42424, ENSMUSG00000105150, Zfp800, Snd1, Akr1b1, Stmp1, Zc3hav1, Zyx,
Gm44284, Zfp956, Gm6443, ENSMUSG00000085412, Gm28308, Hibadh, Gm24355, Smarcad1, Tacstd2, Ggcx, Capg, Tmsb10, C87436, Podxl2, Iqsec1, Slc6a6, ENSMUSG00000045095, Pdzrn3, Trnt1, Rpl36-ps12, Slc6a11, Zfp422, Mical3, 1700063H04Rik, Cops7a,
Rhno1, ENSMUSG00000107896, Gm44312, Irag2, ENSMUSG00000063171, Peg3, Gm4247, Relb, Ceacam19, Rps19, Erf, Egln2, Snrpa, Actmap, Ltbp4, Eid2, Map4k1, Catsperg1, Ffar1, Gm12760, AW146154, Gm20449, Gm44646, Ap2a1, Kash5,
Tulp2, Fut2b, Tmem86a, Gm45474, E2f8, Gm2788, Nipa1, Atp10a, 4930402F11Rik, Crtc3, Fam181b, ENSMUSG00000054061, Clns1a, Rsf1os2, Cyp2r1, Gm30717, Nupr1, Bcl7c, Mir762, Inpp5f, Nkx1-2, Nkx6-2, Kndc1, Gm16201, Ifitm2,
Gm45717, Tpcn2, Tfdp1, Gtf2e2, ENSMUSG00000049476, Mtus1, ENSMUSG00000110260, Cfap97, Hpgd, Clcn3, Cbr4, Ddx60, Gm45249, Tma16, Gm9755, Gatad2a, Ifi30, ENSMUSG00000110575, Jak3, Prkaca, Vps35, Orc6, Gm45640, Pdp2, Pla2g15,
Zfhx3, Atxn1l, Phlpp2, Gm17344, Bcar1, Mir7237, Gm10722, Gm10715, Mir101c, Gm47051, 4930568E12Rik, Keap1, Kank2, Acad8, Thyn1, Snx19, ENSMUSG00000111109, ENSMUSG00000110774, Gm20444, Cbl, Abcg4, Hmbs, Tmem25, Gm48702, Pcsk7,
Rnf214, Ubl7, Cd276, Neo1, Rps11-ps1, Anp32a, Gm7653, Herc1, Mir190a, Hmgn3, Gm29054, Dipk2a, Gm28167, Ppp2r3a, Topbp1, Uba5, Acad11, Sema3b, Sema3f, Gmppb, Bsn, Gm37230, Gm37247, Kif9, Klhl18,
Prss45, Osbpl10, ENSMUSG00000111398, Gm39456, Shroom4, Ccdc22, Gm36995, Plp2, Mid1ip1, Gm14493, Syn1, Steep1, Magea14, Ct55, Styx-ps, Gk, Eda2r, Ophn1, Cldn34c1, Gm6123, ENSMUSG00000097797, Prex2, Gm28669, ENSMUSG00000101652, Gm26788,
Rfx8, Gm38090, Gm19206, Nemp2, Hecw2, Bzw1, Capstert, Sumo1, Kansl1l, Lancl1, Gm47955, Gm18180, Efhd1, Efhd1os, Gm37600, ENSMUSG00000089782, Zcchc2, Gm20753, Mgat5, Slc41a1, Gm37120, Tmcc2, Gm4204, Phlda3, ENSMUSG00000097113,
Gm38238, Gm29282, Astn1, Prdx6, Gm32391, Gm37559, Gm15852, Gm6345, Adss2, Mixl1, Gm17968, C130074G19Rik, Gm23153, ENSMUSG00000106474, Plekhg1, Akap12, Fbxo30, ENSMUSG00000097007, Gm33104, Moxd1, Enpp3, Gm9767, Tmem200a, Gm9824, Gm232,
Gm18729, Marcks, Gm47099, 4933404K13Rik, Anapc16, Ascc1, Nodal, Srgn, Jmjd1c, Rhobtb1, Gm40685, Bcr, Gstt2, Mmp11, Gm5134, Zfp280b, Lrrc3, Atp8b3, Zbtb7a, S1pr4, ENSMUSG00000076228, Gm16106, Slc5a8, Gm47591, Socs2,
Poc1b, Gm48768, Dusp6, Csl, Gm35206, Slc6a15, Gm25117, Lrrc10, Yeats4, Gm48772, Kifc5c-ps, Irak3, Msrb3, ENSMUSG00000086522, ENSMUSG00000111926, Mir8104, Gm47862, Mir26a-2, Ctdsp2, Coxfa4l2, Il23a, Tespa1, ENSMUSG00000084170, Urgcp, Ube2d-ps,
Ykt6, Zmiz2, ENSMUSG00000079988, Snora9, Snhg15, ENSMUSG00000083075, Tns3, ENSMUSG00000084347, C1d, Gm12034, Gm12053, Rtn4, Sh3pxd2b, ENSMUSG00000073052, Pank3, Gm12148, Hspa4, ENSMUSG00000049427, Sparc, Atox1, ENSMUSG00000081107, Mfap3, Fam114a2, Wnt9a, Flcn,
ENSMUSG00000087249, Mief2, Mir5100, Tnfrsf13b, Cenpv, ENSMUSG00000077457, ENSMUSG00000085762, Arhgef15, Rangrf, Pld2, ENSMUSG00000072768, Pfn1, Spns2, Sgsm2, Liat1, ENSMUSG00000081924, Gm11478, Mks1, Ccdc182, Pctp, Cox11, Stxbp4, Mycbpap, Cdk5rap3, D030028A08Rik,
Srcin1, Gm25106, Msl1, Krt222, Ramp2, ENSMUSG00000064702, G6pc3, Slc25a39, ENSMUSG00000082487, Fmnl1, Arhgap27, Map3k3, Amz2, Nherf1, Trim80, Nup85, Ube2o, Cbx8, Slc38a10, ENSMUSG00000085636, Reno1, Gm11770, Fasn, Ptchd3, Gm15643,
Mfsd2b, Rhob, Slc7a15, Gm48667, Asap2, Mboat2, Tmem18, Gm48808, ENSMUSG00000112779, Efcab10, Atxn7l1os2, Dnajb9, Mir5627, Pnpla8, ENSMUSG00000112795, ENSMUSG00000064616, Heatr5a, Slc25a21, Mir681, Sav1, Ppp2r5e, Plekhg3, Mir5135, Vti1b, ENSMUSG00000113431,
Acot1, Entpd5, Bbof1, Ltbp2, D030025P21Rik, Gtf2a1, 1700064M15Rik, Dglucy, ENSMUSG00000113265, Itpk1, Meg3, ENSMUSG00000098990, Ankrd9, Amn, Gm266, Ppp1r13b, Crip2, Tmem121, Ptprn2, D230030E09Rik, AW209491, H1f5, 4932702P03Rik, A530084C06Rik, Gm47065,
Slc22a23, Ly86, Gcnt2, Atxn1, Fbxw17, Gm34022, 5330429C05Rik, Pdlim7, B4galt7, Smad5, Naa35, Cdc14b, Slc71a2, Zfp369, Zfp273, Gm46430, Ccnh, Tent2, Scamp1, Erbin, Elovl7, Gm10198, ENSMUSG00000096842, Parp8, Gm21738,
Lrmda, Gm18276, Ccdc66, Dcp1a, Tkt, Anxa8, Gm49129, Cnih1, Gm48933, Gch1, Fbxo34, ENSMUSG00000021846, Ccnb1ip1, Mettl17, Tox4, Rab2b, Carmil3, Psme1, Irf9, Zmym2, Gja3, Spryd7, Scara5, Dpysl2, Gm5464,
Gpr180, Ubac2, ENSMUSG00000102112, Timm8a2, Zic2, Plcxd3, Lifr, Gm9630, ENSMUSG00000115266, ENSMUSG00000097452, Retreg1, Fbxl7, Otulin, Gm19883, Gm34150, Ankrd46, Gm34529, ENSMUSG00000097679, ENSMUSG00000096567, ENSMUSG00000115525, Mal2, Enpp2, Derl1, ENSMUSG00000098308, ENSMUSG00000101167,
1700065I16Rik, Gm49457, Dennd3, Sack1h, Iqank1, Nrbp2, Gm6506, Foxred2, Eif3d, Kctd17, Rac2, Galr3, Eif3l, ENSMUSG00000115971, Apobec3, Tef, ENSMUSG00000116157, Cenpm, ENSMUSG00000116338, ENSMUSG00000049414, Gm20556, Phf21b, Wnt7b, AU022754, Cdpf1,
Tafa5, ENSMUSG00000093394, Redic1, Pced1b, Hdac7, Fkbp11, Dhh, Gm8973, Larp4, ENSMUSG00000100084, Atg101, Pcbp2, Mir688, Hoxc4, ENSMUSG00000005983, Ift38, ENSMUSG00000103481, Ppl, Txndc11, Gspt1, Mir1945, 1700003L19Rik, Ypel1, Ranbp1, Trmt2a,
Dnajb11, Tbccd1, Gm49645, ENSMUSG00000116946, ENSMUSG00000062279, Kpna1, Phldb2, Plcxd2, Dppa2, Cd47, Usp25, Mis18a, Ifngr2, Itsn1, Cryzl1, Kcne2, Gm49953, Dscam, ENSMUSG00000088269, Gm10232, Zfp948, ENSMUSG00000049202, Hcfc1r1, Thoc6, Prss41,
Tbc1d24, Rpl3l, Hs3st6, Unkl, Hmga1, Gm49774, Pacsin1, Gng5c, Cpne5, Gm26885, Btbd9, Gm50240, Gm50138, Hsf2bp, Rrp1b, ENSMUSG00000091515, H2-DMa, H2-Q6, H2-Q7, ENSMUSG00000092368, Gm20447, Gabbr1, Tfeb, Gm18735, Sgo1,
ENSMUSG00000117249, Chaf1a, ENSMUSG00000106418, Plin3, Micos13, Gtf2f1, ENSMUSG00000109739, Tubb4a, Ddx11, Gm49932, Gm49902, Rmdn2, Dhx57, Morn2, Rpl21-ps7, Cox7a2l, Thada, ENSMUSG00000117628, Nrxn1, ENSMUSG00000071033, ENSMUSG00000105477, Colec12, Asxl3, Fhod3, ENSMUSG00000054745,
Map3k2, Bin1, ENSMUSG00000097413, Epb41l4aos, Gm23639, Reep2, Ctnna1, Paip2, Gm50163, Cystm1, Pcdhb14, ENSMUSG00000099488, Dpysl3, Gm49973, Gm27026, Rbm22, Rps14, Slc6a7, Ablim3, Psmg2, Ldlrad4, Ska1, Dym, Katnal2, 4930445N18Rik,
Pold4, Ctsf, Syvn1, Cdca5, Zfpl1, Rasgrp2, Rtn3, Fen1, Tmem258, Pepf, Vps37c, Patl1, Psat1, Zng1, Rcl1, ENSMUSG00000118513, Hoga1, Avpi1, Gm6937, Golga7b, Crtac1, Gm6951, Ldb1, Trim8, ENSMUSG00000118369,
Afap1l2, Gm50270, Atrnl1, Eno4, Camk1d, Gm13344, Dph7, Surf4, Stkld1, Ntmt1, Dnm1, St6galnac6, ENSMUSG00000087635, Gpr21, Rbm43, ENSMUSG00000086699, ENSMUSG00000084794, Gm11084, Ola1, ENSMUSG00000086813, ENSMUSG00000083284, Slc39a13, Ldlrad3, Rcn1, Platr8,
Fmn1, Rasgrp1, Gm29233, Srp14, Disp2, ENSMUSG00000081967, Sord, Blvra, Ciao1, Tmem127, Gm14009, ENSMUSG00000081888, Tmc2, Zfp133-ps, Insm1, Id1, Gm14215, Acss2, Gss, ENSMUSG00000085010, Phf20, Epb41l1, Myl9, Nnat, Ctnnbl1,
Wfdc10, Wfdc9, ENSMUSG00000088063, ENSMUSG00000052368, Tfap2c, Zbp1, Vapb, ENSMUSG00000099106, Nelfcd, Stmn3, Gm15467, Fabp5, Lrrcc1, Gm43344, Pld1, Tnik, Kcnmb2, Gm37123, ENSMUSG00000105040, Afg2a, Nudt6, Slc25a31, Foxo1, Gm20402, Nhlrc3,
Proser1, Ccna1, 4931419H13Rik, Gm6394, Gmps, Ssr3, ENSMUSG00000048916, Etfdh, 4930579G24Rik, Plrg1, ENSMUSG00000074506, Glmp, Slc27a3, Psmd4, Golph3l, Gm42671, ENSMUSG00000093507, ENSMUSG00000064796, Gm21960, Terc, ENSMUSG00000087610, Gphr, Vangl1, ENSMUSG00000089916, Sike1,
Phtf1, Phtf1os, ENSMUSG00000105944, Psma5, ENSMUSG00000085102, Cdc14a, Gm26358, Gm29736, Slc44a3, Sec24d, Prss12, ENSMUSG00000105784, Tram1l1, Ugt8a, Larp7, Zgrf1, ENSMUSG00000104579, ENSMUSG00000106130, Bdh2, Slc9b2, Dapp1, Trmt10a, Mttp, Gbp2, Lmo4,
Rabggtb, ENSMUSG00000065463, Gm43400, Ptger3, Pdp1, 1700123M08Rik, Cibar1, Ggh, Faxc, Fam219a, Dnai1, Vcp, Gba2, Rgp1, ENSMUSG00000085351, Clta, Xpa, Foxe1, Nans, Erp44, Invs, Gm22300, Frrs1l, Lpar1, Prpf4,
Cdc26, Zfp618, Gm27046, Tek, Fggy, Gm12681, Dnajc6, Pde4b, Oma1, Lrrc42, Trabd2b, ENSMUSG00000085323, Foxe3, Pdzk1ip1, ENSMUSG00000085203, Macf1, Gm25323, Map7d1, Trappc3, Nhsl3, Dcdc2b, Serinc2, Laptm5, Oprd1, Ahdc1,
ENSMUSG00000098693, Trim63, Srsf10, Tcea3, Ddost, Pla2g5, Tmco4, Capzb, Gm13016, Gm13226, Fbxo2, Disp3, Slc25a33, ENSMUSG00000084807, Plekhg5, Gm13133, Prdm16, Cyp51, Steap2, Adam22, Gm4751, 4921504A21Rik, Gm29254, Phtf2, Tmem60,
Gm42951, ENSMUSG00000105987, Gm18343, ENSMUSG00000090671, ENSMUSG00000106896, Rgs12, Cpeb2, Gm43184, Gm43183, Anapc4, Sel1l3, Gm43705, Rell1, ENSMUSG00000093070, ENSMUSG00000106837, Gm17207, Cwh43, G3bp2, Fras1, Bmp2k, Gm9484, Gm2861, ENSMUSG00000097877, Gm43818, Brdt,
Ankle2, ENSMUSG00000104970, Fbrsl1, Gm42596, Ficd, Trpv4, Oasl1, Gm13822, ENSMUSG00000107353, Rplp0, Srrm4, Rfc5, ENSMUSG00000086075, Gm15546, P2rx4, Gm43411, Kdm2b, A930024E05Rik, Gm38102, Kmt5a, Gm50474, Cldn3, Gm43372, Gm43012, Spacdr,
ENSMUSG00000105787, Zkscan1, Cox19, Micall2, Mmd2, Tnrc18, ENSMUSG00000097287, Gm29778, Gm42791, 5930430L01Rik, Glcci1, A430035B10Rik, Gm44129, Ccdc136, Gm13853, 1700065J11Rik, ENSMUSG00000106836, Epha1, Zfp783, Gimap9, Malsu1, Hoxa13, Evx1, Evx1os, Tax1bp1,
Gm43966, Jazf1, Chn2, Herc3, Igkv4-51, Rnf103, Reep1, Particl, Gcfc2, Spr-ps1, Egr4, Figla, Gmcl1, Gm44036, Fbln2, Tatdn2, ENSMUSG00000082791, Gm44124, Rps27a-ps3, Aicda, Gm15884, Nop2, Parp11, Rpl18-ps2, Clec2d,
ENSMUSG00000094750, Borcs5, Gm30332, ENSMUSG00000107572, ENSMUSG00000082072, ENSMUSG00000107620, Cacng8, Gm9567, Tmem238, Shisa7, Or10am5, Usp29, Gm45498, Gm29638, Trim28, Dact3, 9330104G04Rik, Pnma8c, Gm44565, Mill2, Irf2bp1, Mark4, Gm19345, Prr19, Megf8,
Ccdc97, Cyp2t4, Gm15570, Zfp60, Zfp780b, Eif3k, Ggn, Clip3, E130208F15Rik, Nfkbid, Rbm42, Uba2, Zfp788, Ctu1, ENSMUSG00000108783, Gm44707, Izumo2, Irf3, Bcl2l12, Snord32a, ENSMUSG00000065628, Snord34, Mir5121, Pih1d1, Aldh16a1,
Lin7b, Rasip1, Odad1, Gm45674, Kcnj11, Ano5, Gm38393, Snrpn, Snurf, Klf13, Lrrk1, Mef2a, Zfp710, Ngrn, Man2a2, Arnt2, Crebzf, ENSMUSG00000109149, Fam168a, Gm24210, Rrp8, Ilk, Tmem41b, ENSMUSG00000085945, Gm45355,
Gm9165, Gm45847, Gm45846, Nsmce1, Sbk1, Coro1a, Mylpf, Tbc1d10b, Zfp688, Bag3, Wdr11, ENSMUSG00000109104, Stk32c, ENSMUSG00000110115, Utf1, Rnh1, Gm38321, Kcnq1ot1, ENSMUSG00000108874, ENSMUSG00000109442, Ccl25, Naxd, Spaca7b, ENSMUSG00000092656, Mcf2l,
Lamp1, ENSMUSG00000110278, Cdc16, Gm37844, Gins4, Adam5, ENSMUSG00000110148, Gm45745, Letm2, Nsd3, Tex24, Fgf20, Micu3, Mir7666, Wwc2, Dctd, Spcs3, Galnt7, ENSMUSG00000110289, ENSMUSG00000092842, ENSMUSG00000109620, Gm45445, ENSMUSG00000111594, Zfp963, Ssbp4,
Dda1, Gm39197, Large1, Prmt9, Smarca5, ENSMUSG00000090043, Tent4b, Gm35963, Mmp2, Gnao1, Adgrg1, Gins3, Ciao2b, Tppp3, Hsd11b2, Enkd1, 4933405L10Rik, Vps4a, Gm16208, Nfat5, Wwp2, ENSMUSG00000110625, Calb2, Wdr59, Zfp1,
Gabarapl2, Mbtps1, Irf8, Cyba, Vps9d1, Zfp276, Spire2, Irf2bp2, ENSMUSG00000110498, Gm11168, Gm10720, Gm10719, Gm17535, Med17, Gm48142, Cep295, Dpy19l1, Gm47772, Kirrel3, Tirap, Stt3a, Gm26787, Slc37a2, Gm48081, Gramd1b,
C1qtnf5, Smim35, Poglut3, Acat1, Arid3b, Stra6, ENSMUSG00000103486, Senp8, ENSMUSG00000074256, Gm2553, Dpp8, Rasl12, Zfp609, Gtf2a2, ENSMUSG00000094366, Tmod3, Elovl5, Htr1b, D430036J16Rik, Bckdhb, Gm36278, Gm37374, Zic4, Paqr9, Tfdp2,
Srprb, Twf2, Gpr62, Cish, Gm17040, Mir425, Gm4644, Smarcc1, Pdcd6ip, Trim71, Vill, Gm47064, Gm47092, Pqbp1, Timm17b, Ebp, Atp6ap2, Zfp300, Gm6023, Lonrf3, Slc25a43, Slc25a5, Nkrf, Lamp2, Slc25a14,
ENSMUSG00000086173, AW822252, Hapstr2, Slc6a8, G6pdx, ENSMUSG00000048709, Rab39b, Gm25421, Dcaf8l, Pdk3, ENSMUSG00000073051, Foxo4, Gm9516, ENSMUSG00000099287, Zdhhc15, 5530601H04Rik, Dach2, Tspan6, Nxf2, Zcchc18, Slc25a53, Nxt2, Ribc1, Smc1a, Sat1,
Map3k15, Txlng, ENSMUSG00000086008, ENSMUSG00000104352, Sntg1, Mybl1, Sgk3, Snhg6, Jph1, Ogfrl1, Adgrb3, Spata31e2, Gm53035, Dnaaf6rt, ENSMUSG00000086727, Prim2, 1700001G17Rik, Ptpn18, Gm25634, Gm28415, Kansl3, ENSMUSG00000080054, Lonrf2, Rpl31, ENSMUSG00000100764,
ENSMUSG00000101395, ENSMUSG00000089877, Dnah7b, Dnah7c, Gm8357, Akap19, Mir7681, ENSMUSG00000101130, Plcl1, Gm8581, Kctd18, Aox1, Casp8, Tmem237, ENSMUSG00000097573, Als2, Ica1l, Mettl21a, Gm28982, ENSMUSG00000102140, Rpl10a-ps1, Cryga, Ikzf2, Atic, Gm8885,
ENSMUSG00000088666, 6030407O03Rik, Gm16582, Cdk5r2, Ankzf1, Atg9a, Des, Acsl3, Utp14b, Mrpl44, Slc19a3, A630001G21Rik, ENSMUSG00000092932, ENSMUSG00000091806, ENSMUSG00000101328, Atg16l1, Cops8, Gm36970, Hes6, ENSMUSG00000101522, Mab21l4, Sned1, Slco4c1, Panct2, Gin1,
Ppip5k2, Gm20281, ENSMUSG00000067017, Tsn, ENSMUSG00000101179, Cfap221, Dbi, 3110009E18Rik, Ccdc93, Gpr39, Gm37625, Il19, Il10, Avpr1b, Lemd1, Gm15849, Cntn2, Etnk2, Sox13, Gm1627, Nav1, Ascl5, Gm4258, Nek7, Gm5837,
Kcnt2, Glrx2, Gm6652, ENSMUSG00000103325, Sec16b, Cop1, ENSMUSG00000103289, Gm6177, Klhl20, Ankrd45, Tiprl, ENSMUSG00000087886, Gm16565, Gpa33, ENSMUSG00000095752, Pbx1, Opn3, Chml, ENSMUSG00000103367, Cnih4, Gm37516, Tlr5, ENSMUSG00000103451, Gm37800, Gm38251,
Slc30a10, 5033404E19Rik, ENSMUSG00000102248, Prox1, Prox1os, Rps6kc1, Vash2, D730003I15Rik, Nenf, ENSMUSG00000097416, Irf6, Cd34, Gm16897, Rgs17, Gm8330, Gm20125, Nhsl1, Olig3, Rpl32l, ENSMUSG00000111447, ENSMUSG00000111227, Myb, Gm5421, Gm48891, Gm48892

Transcription factor: Yy1 (YY1 transcription factor)
